Monocytic leukemia
Homo sapiens, Enrichr library DisGeNET

Set type: genes associated with a disease
Resource: https://www.disgenet.org

Genes (62):
ABCB1, AKR1C1, BCL10, BCL2L1, CALM1, CALM2, CALM3, CCL3, CD14, CDA, CDH13, CDKN1A, CEBPA, CSF1, CSF1R, CSF2, DECR1, EGR1, EPS15, ETS1, F3, FANCB, GPRC5A, IFNG, IL1B,
IL6, ITGAL, KAT6A, KMT2A, LPL, MACROD1, MAPK3, MIR223, MLLT10, MPO, MSE, MSR1, MYADM, MYD88, NCOA2, NEDD9, NFE2L2, NFKB1, NFKB2, NPM1, PICALM, PLG, PPARG, PTPN11, ROS1,
RUNX1, SCYL1, SMYD5, SNAP91, TBC1D9, THBD, TNF, TP53, TSG101, VDR, VLDLR, WT1
